# Peripheral neuropathy due to and following chemotherapy

Organism: Homo sapiens
Source: DisGeNET, all sources
Class: Disease or Syndrome

Score below 0.1, mostly text-mined (72):
HMGB1, MMP9, HDAC6, BDNF, HSPB1, HSPB2, NGF, TLR4, TNF, HSPB3, ARHGEF10, SARM1, AKT1, ANK1, BPI, CALCA, CASP3, TNFRSF8, CHRNA4, MAPK14, CX3CR1, DDIT3, SARDH, EPHA5, EPHA8,
ERBB2, F3, FAAH, PTK2B, GPX7, GSK3B, HCRT, HIF1A, HSPA4, IL1B, IL6, IL17A, MAPT, NARS1, NEFL, OPRM1, P2RX3, PIK3CA, PIK3CB, PIK3CD, PIK3CG, PTGS2, RAG2, RPS6KB2, SRL,
CX3CL1, SRI, TNS1, TP53, TYROBP, VEGFA, TRPV1, NR1I2, TRPA1, NAMPT, ABCC4, SIGMAR1, RAPGEF3, NCS1, TLR9, TREM2, CEP72, PRX, SPNS1, EPHA6, HCN1, MIR338

UMLS: C3873567
